Set: Fresh fruit intake 1309
Species: Homo sapiens
Database: Enrichr library UK Biobank GWAS v1
Set type: genes mapped to variants associated with a trait
Resource: https://www.ukbiobank.ac.uk/tag/gwas/

Genes (39):
- ZPLD1 (zona pellucida like domain containing 1)
- APOE (apolipoprotein E)
- QPCTL (glutaminyl-peptide cyclotransferase like)
- RNF185 (ring finger protein 185)
- TRIM66 (tripartite motif containing 66)
- ZNF385D (zinc finger protein 385D)
- PRR20A (proline rich 20A)
- MLLT10 (MLLT10 histone lysine methyltransferase DOT1L cofactor)
- ARB2A (ARB2 cotranscriptional regulator A)
- PTBP3 (polypyrimidine tract binding protein 3)
- SCAF4 (SR-related CTD associated factor 4)
- NUP210L (nucleoporin 210 like)
- BCL11A (BCL11 transcription factor A)
- OR6B1 (olfactory receptor family 6 subfamily B member 1)
- IGFBP7 (insulin like growth factor binding protein 7)
- DNAJC1 (DnaJ heat shock protein family (Hsp40) member C1)
- TMEM182 (transmembrane protein 182)
- NEGR1 (neuronal growth regulator 1)
- BUB3 (BUB3 mitotic checkpoint protein)
- CADM2 (cell adhesion molecule 2)
- MACROD1 (mono-ADP ribosylhydrolase 1)
- KATNAL2 (katanin catalytic subunit A1 like 2)
- OR10G3 (olfactory receptor family 10 subfamily G member 3)
- FGF21 (fibroblast growth factor 21)
- AMBRA1 (autophagy and beclin 1 regulator 1)
- PKHD1 (PKHD1 ciliary IPT domain containing fibrocystin/polyductin)
- NRXN3 (neurexin 3)
- TFAP2B (transcription factor AP-2 beta)
- MC4R (melanocortin 4 receptor)
- MIR1915HG (MIR1915 host gene)
- PENK (proenkephalin)
- CELF1 (CUGBP Elav-like family member 1)
- SIX3 (SIX homeobox 3)
- TMEM18 (transmembrane protein 18)
- SYT17 (synaptotagmin 17)
- FANCL (FA complementation group L)
- UBAP1 (ubiquitin associated protein 1)
- SKOR2 (SKI family transcriptional corepressor 2)
- ZFHX3 (zinc finger homeobox 3)
